# negative regulation of nephron tubule epithelial cell differentiation

Organism: Rattus norvegicus
Source: Gene Ontology annotations
Aspect: biological process
Evidence codes: ISO sequence orthology; ISS sequence or structural similarity

Any process that decreases the frequency, rate or extent of nephron tubule epithelial cell differentiation.

Genes annotated directly (1):
- Osr1 (odd-skipped related transcription factor 1): involved in, ISS; ISO

Identifier: GO:0072183
Parent terms: is a regulation of nephron tubule epithelial cell differentiation; is a negative regulation of kidney development; is a negative regulation of epithelial cell differentiation involved in kidney development
Regulates: negatively regulates nephron tubule epithelial cell differentiation
